GUCY2F (Homo sapiens): relations recorded in curated interaction databases

GUCY2F interacts with ACTA2 (BioGRID) [PMID 33961781]; GABARAPL2 (IntAct) [PMID 20562859]; GUCA1B (HPRD) [PMID 9698373]; GUCY2D (BioGRID) [PMID 33961781]; MICAL1 (BioGRID) [PMID 33961781]; NCK1 (BioGRID) [PMID 9153227]; PLS1 (BioGRID) [PMID 33961781].